Disease: Kluver-Bucy Syndrome
Species: Homo sapiens
Database: DisGeNET, all sources
UMLS: C0270707
Class: Mental or Behavioral Dysfunction

Score below 0.1, mostly text-mined (10):
ASIP ASPA C3 NAGLU PSEN1 SGSH ATG5 A1CF ROPN1L ASPM
